# regulation of axon regeneration (GO:0048679)

Organism: Caenorhabditis elegans
Source: WormEnrichr library GO Biological Process AutoRIF Predicted zscore
Set type: genes predicted for the term from their co-expression with genes already linked to it

Genes (200):
T23F2.2, Y39G10AR.11, F54E4.3, ace-2, gap-1, F43B10.1, ephx-1, rig-6, atgp-1, unc-33, nhr-88, jnk-1, rig-1, alg-1, DH11.5, mpz-1, rig-3, mig-10, unc-13, rbf-1, nhr-1, frm-1, mrp-1, vhp-1, slo-1,
gpcp-1, dep-1, wdfy-3, K09F5.6, ldb-1, unc-70, pef-1, plx-2, klp-4, F26F12.3, unc-18, F33G12.6, rgs-6, unc-51, tom-1, gpa-7, nlr-1, sipa-1, C34F6.10, exc-7, pes-4, F54D1.6, zfp-1, pitp-1, dgk-1,
jac-1, F28C1.3, max-1, ncr-1, nep-26, klc-2, sma-9, olrn-1, hlh-30, unc-43, nep-21, rbc-1, aex-3, K02A6.3, unc-104, qui-1, shn-1, apa-2, lad-2, F28E10.1, ptp-1, gid-2, unc-9, gbb-1, dyc-1,
nrx-1, W03G11.4, miz-1, clip-1, bug-1, zag-1, H10E21.5, sad-1, unc-80, par-1, abts-3, frm-7, zoo-1, madd-2, egl-44, cfi-1, mnk-1, cdh-1, unc-82, C11E4.6, sem-4, acy-1, lev-10, twk-2, acy-3,
unc-10, fmil-1, mgl-2, hlb-1, dlk-1, lin-17, unc-2, kin-2, bam-2, Y64G10A.7, mig-38, pac-1, unc-14, plc-1, unc-44, tub-2, unc-7, lin-14, unc-103, sup-37, toca-1, inx-1, unc-79, mig-39, Y43F8C.3,
soc-2, ccb-1, unc-53, che-3, daf-5, dnbp-1, egl-15, frm-3, spv-1, cpna-5, unc-83, ptp-3, ZK287.1, unc-31, camt-1, vab-10, egl-19, M02E1.1, ctbp-1, W06H8.6, syd-1, jmjd-3.1, egl-8, unc-73, F10G8.8,
tag-278, unc-68, dip-2, egl-30, ptl-1, Y54G2A.26, spc-1, rpm-1, trp-2, zfh-2, hda-4, unc-41, tmc-1, nlg-1, cla-1, hif-1, T13H5.1, K05F1.6, unc-16, jip-1, tax-6, B0198.3, nhr-3, wdr-62, tln-1,
tpa-1, egl-10, jph-1, gfrl-1, lin-59, unc-49, ckr-2, apl-1, kpc-1, fln-2, plx-1, pry-1, syg-1, dyn-1, F32B5.7, kin-29, kcc-2, egl-2, deb-1, syd-2, dys-1, C02B10.3, T28D6.4, magi-1, unc-36
